GO term: response to cAMP
Species: Dictyostelium discoideum
Database: Gene Ontology annotations
Description: Any process that results in a change in state or activity of a cell or an organism (in terms of movement, secretion, enzyme production, gene expression, etc.) as a result of a cAMP (cyclic AMP, adenosine 3',5'-cyclophosphate) stimulus.
Identifier: GO:0051591
Synonyms: response to 3',5' cAMP; response to 3',5'-cAMP; response to adenosine 3',5'-cyclophosphate; response to cyclic AMP
Parent terms: is a response to purine-containing compound; is a response to organophosphorus; is a response to oxygen-containing compound
Child terms with annotated genes: cellular response to cAMP (1)
Aspect: biological process
Evidence codes: IDA direct assay; IEA electronic annotation; IGI genetic interaction; IMP mutant phenotype

Genes annotated directly (38):
- abpC (actin binding protein): involved in, IDA PMID:2543508
- act1 (hypothetical protein): involved in, IDA PMID:2543508; IEA
- act10 (hypothetical protein): involved in, IDA PMID:2543508; IEA
- act11 (hypothetical protein): involved in, IDA PMID:2543508; IEA
- act12 (hypothetical protein): involved in, IDA PMID:2543508; IEA
- act13 (hypothetical protein): involved in, IDA PMID:2543508; IEA
- act14 (hypothetical protein): involved in, IDA PMID:2543508; IEA
- act15 (hypothetical protein): involved in, IDA PMID:2543508; IEA
- act16 (hypothetical protein): involved in, IDA PMID:2543508; IEA
- act17 (hypothetical protein): involved in, IEA
- act19 (hypothetical protein): involved in, IDA PMID:2543508; IEA
- act2 (hypothetical protein): involved in, IDA PMID:2543508; IEA
- act20 (hypothetical protein): involved in, IDA PMID:2543508; IEA
- act21 (hypothetical protein): involved in, IDA PMID:2543508; IEA
- act22 (hypothetical protein): involved in, IDA PMID:2543508; IEA
- act24 (hypothetical protein): involved in, IEA
- act3 (hypothetical protein): involved in, IDA PMID:2543508; IEA
- act4 (hypothetical protein): involved in, IDA PMID:2543508; IEA
- act5 (hypothetical protein): involved in, IDA PMID:2543508; IEA
- act6 (hypothetical protein): involved in, IDA PMID:2543508; IEA
- act7 (hypothetical protein): involved in, IDA PMID:2543508; IEA
- act8 (hypothetical protein): involved in, IDA PMID:2543508; IEA
- act9 (hypothetical protein): involved in, IDA PMID:2543508; IEA
- alfA (hypothetical protein): acts upstream of or within, IDA PMID:1851628
- comA (actin binding protein): involved in, IDA PMID:1338410
- cprB (cysteine protease): involved in, IDA PMID:3031453
- DG1106 (Kelch repeat-containing protein): acts upstream of or within, IMP PMID:20670432
- dscC-1 (discoidin I, C chain and B chain): acts upstream of or within, IDA PMID:2196444
- dscC-2 (discoidin I, C chain and B chain): acts upstream of or within, IDA PMID:2196444
- fia (actin domain-containing protein): involved in, IEA
- glpD (glycogen phosphorylase 2): involved in, IDA PMID:1310312; IEA
- glpV (glycogen phosphorylase 1): involved in, IDA PMID:8126431; IEA
- mhcA (myosin II heavy chain): involved in, IDA PMID:2543508
- pdsA (cAMP phosphodiesterase): involved in, IDA PMID:2162056
- pikA (phosphatidylinositol-4,5-diphosphate 3-kinase): acts upstream of or within, IGI with pikB PMID:16421252
- pikB (phosphatidylinositol-4,5-diphosphate 3-kinase): acts upstream of or within, IGI with pikA PMID:16421252
- rapgap1 (RapGAP/RanGAP domain-containing protein): involved in, IDA PMID:18039932
- rasG (Ras GTPase): involved in, IDA PMID:2049874

Further genes annotated to more specific terms (1):
I6KA
